Gene list: acvr1b
Species: Homo sapiens
Database: Harmonizome dataset GeneRIF Biological Term Annotations
Description: activin A receptor, type IB. This gene encodes an activin A type IB receptor. Activins are dimeric growth and differentiation factors which belong to the transforming growth factor-beta (TGF-beta) superfamily of structurally related signaling proteins. Activins signal through a heteromeric complex of receptor serine kinases which include at least two type I and two type II receptors. This protein is a type I receptor which is essential for signaling. Mutations in this gene are associated with pituitary tumors. Alternate splicing results in multiple transcript variants.[provided by RefSeq, Jun 2010] (NCBI Entrez Gene Database, 91)
Set type: biological term
Association: gene-biological term associations from literature-supported statements describing functions of genes
Measurement: association by literature curation

Genes (3):
- ACVR1B (activin A receptor type 1B)
- ACVRL1 (activin A receptor like type 1)
- CEBPA (CCAAT enhancer binding protein alpha)
